Organism: Homo sapiens
Source: Harmonizome dataset DisGeNET Gene-Disease Associations
Set type: disease
Association: gene-disease associations curated from genetic association studies
Measurement: genetic association by data aggregation from genome-wide association and other genetic association studies

Genes (8):
ARR3, CASR, CD19, CXADR, NR1I3, PRKAR1A, SPG7, TRIM13

Gene list: B-Cell Aplasia
Link: https://www.disgenet.org/browser/0/1/0/C4552224
